Organism: Homo sapiens
Source: Gene Ontology annotations
Aspect: molecular function
Evidence codes: IDA direct assay; IEA electronic annotation; IPI physical interaction

Genes annotated directly (7):
- CITED1 (Cbp/p300 interacting transactivator with ED-rich tail 1): enables, IDA PMID:11581164
- CITED2 (Cbp/p300 interacting transactivator with ED-rich tail 2): enables, IPI with UniProtKB:P37230 PMID:15051727
- MED1 (mediator complex subunit 1): enables, IPI with UniProtKB:P06536 PMID:17827210
- PPARG (peroxisome proliferator activated receptor gamma): enables, IDA (has input RXRA) PMID:19043829
- PROX1 (prospero homeobox 1): enables, IPI with NR5A2 PMID:15143342; IPI with NR5A2 PMID:15205472
- RXRA (retinoid X receptor alpha): enables, IDA (has input PPARG) PMID:19043829
- SPON1 (spondin 1): enables, IEA

GO term: LBD domain binding
Binding to a protein's ligand binding domain (LBD) domain, found in nuclear receptors. In general, the LBDs consist of three layers comprised of twelve alpha-helices and several beta-strands that are organized around a lipophilic ligand-binding pocket.
Identifier: GO:0050693
Synonyms: ligand binding domain binding
Parent terms: is a protein domain specific binding
